Disease: Santos Syndrome
Species: Rattus norvegicus
Database: Rat Genome Database disease ontology annotations
Identifier: DOID:9007832
Synonyms: Fibular Agenesis-Hypoplasia, Oligodactylous Clubfeet, and Anonychia-Nail Hypoplasia Syndrome
Parent terms: is a bone development disease; is a polydactyly; is a clubfoot; is a syndrome; is a Malformed Nails
Evidence codes: ISO sequence orthology

Genes annotated directly (1):
- Wnt7a (Wnt family member 7A): ISO from ClinVar; ISO from OMIM
